GO term: AMP catabolic process
Species: Xenopus tropicalis
Database: Gene Ontology annotations
Description: The chemical reactions and pathways resulting in the breakdown of AMP, adenosine monophosphate.
Identifier: GO:0006196
Synonyms: AMP breakdown; AMP catabolism; AMP degradation
Parent terms: is a purine ribonucleotide catabolic process; is a purine ribonucleoside monophosphate catabolic process; is a AMP metabolic process
Aspect: biological process
Evidence codes: IBA biological aspect of ancestor

Genes annotated directly (1):
- nt5e (5'-nucleotidase, ecto (CD73)): involved in, IBA
